Rho protein signal transduction
Homo sapiens, Harmonizome dataset GO Biological Process Annotations 2023

A series of molecular signals within the cell that are mediated by a member of the Rho family of proteins switching to a GTP-bound active state. (Gene Ontology, GO_0007266)

Link: http://amigo.geneontology.org/amigo/term/GO_0007266
Set type: biological process
Association: gene-biological process associations from curated gene annotations
Measurement: association by literature curation

Genes (53):
- COL1A2 (collagen type I alpha 2 chain)
- ARHGAP1 (Rho GTPase activating protein 1)
- ARHGEF1 (Rho guanine nucleotide exchange factor 1)
- ARHGEF11 (Rho guanine nucleotide exchange factor 11)
- PLEKHG7 (pleckstrin homology and RhoGEF domain containing G7)
- ARHGDIA (Rho GDP dissociation inhibitor alpha)
- RHOJ (ras homolog family member J)
- ADRA2A (adrenoceptor alpha 2A)
- WAS (WASP actin nucleation promoting factor)
- RIPOR1 (RHO family interacting cell polarization regulator 1)
- CTNNAL1 (catenin alpha like 1)
- ARHGEF3 (Rho guanine nucleotide exchange factor 3)
- RHOV (ras homolog family member V)
- ARHGDIB (Rho GDP dissociation inhibitor beta)
- NTN1 (netrin 1)
- ROCK2 (Rho associated coiled-coil containing protein kinase 2)
- EPS8L2 (EPS8 signaling adaptor L2)
- PHACTR4 (phosphatase and actin regulator 4)
- TNFRSF25 (TNF receptor superfamily member 25)
- RHOBTB2 (Rho related BTB domain containing 2)
- RHOD (ras homolog family member D)
- GNA13 (G protein subunit alpha 13)
- EPS8L1 (EPS8 signaling adaptor L1)
- ROCK1 (Rho associated coiled-coil containing protein kinase 1)
- GNA12 (G protein subunit alpha 12)
- AGTR1 (angiotensin II receptor type 1)
- ARHGAP29 (Rho GTPase activating protein 29)
- CFL1 (cofilin 1)
- CDC42 (cell division cycle 42)
- NGFR (nerve growth factor receptor)
- LIMK1 (LIM domain kinase 1)
- RHOB (ras homolog family member B)
- ARHGAP5 (Rho GTPase activating protein 5)
- RHOBTB1 (Rho related BTB domain containing 1)
- EPS8 (EGFR pathway substrate 8, signaling adaptor)
- RTKN (rhotekin)
- CELSR1 (cadherin EGF LAG seven-pass G-type receptor 1)
- RHOA (ras homolog family member A)
- RHOU (ras homolog family member U)
- MYO9B (myosin IXB)
- RACGAP1 (Rac GTPase activating protein 1)
- PDPN (podoplanin)
- ADGRG1 (adhesion G protein-coupled receptor G1)
- ARHGDIG (Rho GDP dissociation inhibitor gamma)
- ARHGAP4 (Rho GTPase activating protein 4)
- CDH13 (cadherin 13)
- ARHGAP6 (Rho GTPase activating protein 6)
- SHTN1 (shootin 1)
- ARHGAP35 (Rho GTPase activating protein 35)
- RHOG (ras homolog family member G)
- EPS8L3 (EPS8 signaling adaptor L3)
- ROPN1B (rhophilin associated tail protein 1B)
- TAX1BP3 (Tax1 binding protein 3)
